Organism: Homo sapiens
Source: Enrichr library PFOCR Pathways 2023
Set type: genes read from a pathway figure of a published paper
Resource: https://pfocr.wikipathways.org/

Genes (9):
BMP2 BMP6 RSPO3 CXCL9 AXIN2 LGR5 WNT9B WNT2 ARG1

Set: PMC7982081 F5
Study: PMC7982081
